microRNA set: limb bud formation (GO:0060174)
Species: Rattus norvegicus
Database: miEAA, GO Annotations indirect mature

microRNAs (1):
rno-miR-101a-3p
